Gene list: LIN54
Species: Homo sapiens
Database: Harmonizome dataset Pathway Commons Protein-Protein Interactions
Description: lin-54 DREAM MuvB core complex component. LIN54 is a component of the LIN, or DREAM, complex, an essential regulator of cell cycle genes (Schmit et al., 2009 [PubMed 19725879]).[supplied by OMIM, Dec 2010] (NCBI Entrez Gene Database, 132660)
Link: http://www.ncbi.nlm.nih.gov/gene/132660
Set type: interacting protein
Association: protein-protein associations from low-throughput or high-throughput protein-protein interaction data
Measurement: association by data aggregation

Genes (50):
MYBL1, RPLP1, GSTM3, RBBP4, RPLP2, TMOD3, UBC, NPM1, MYBL2, LIN37, GOLGA4, HDAC3, PARK7, TFDP2, ELAVL1, MYL11, RBL2, ISCU, CCNA2, TBL1XR1, DYRK1A, SRP9, NCOR1, TNF, TFDP1,
SUMO2, CCNE2, PRDX5, S100A7, NSFL1C, LIN52, E2F5, LIN9, HNRNPA2B1, TMLHE, B2M, SLC4A2, L3MBTL2, MYL12A, EIF4H, RBL1, SIN3A, CDK2, H4C6, E2F4, CSTB, HSBP1, PDAP1, RB1, TSNAX
